Curated Gene Ontology annotations of one organism
Evidence codes: ISS sequence or structural similarity

plasma membrane (cellular component, GO:0005886)
- MC1R (Melanocyte-stimulating hormone receptor): located in, ISS

Organism: Alouatta pigra
